GO term: dTMP salvage
Species: Sus scrofa
Database: Gene Ontology annotations
Description: Any process which produces dTMP, deoxyribosylthymine monophosphate (2'-deoxyribosylthymine 5'-phosphate) without de novo synthesis.
Identifier: GO:0036198
Parent terms: is a dTMP biosynthetic process; is a pyrimidine deoxyribonucleotide salvage
Aspect: biological process
Evidence codes: IBA biological aspect of ancestor

Genes annotated directly (1):
- TK1 (thymidine kinase 1): involved in, IBA
